Compound: MULTI-NEO-EPITOPE VACCINE OSE 2101
Species: Homo sapiens
Database: DGIdb

Targets (4):
- ERBB2 (erb-b2 receptor tyrosine kinase 2): vaccine; TALC
- MAGEA2 (MAGE family member A2): vaccine; TALC
- MAGEA3 (MAGE family member A3): vaccine; TALC
- TP53 (tumor protein p53): vaccine; TALC
